Organism: Rattus norvegicus
Source: Gene Ontology annotations
Aspect: molecular function
Evidence codes: IBA biological aspect of ancestor; IDA direct assay; IEA electronic annotation; ISO sequence orthology; ISS sequence or structural similarity

Genes annotated directly (14):
- Kif18a (kinesin family member 18A): enables, IEA; ISO
- Ckap5 (cytoskeleton associated protein 5): enables, IEA
- Clip3 (CAP-GLY domain containing linker protein 3): enables, IBA
- Knstrn (kinetochore-localized astrin/SPAG5 binding protein): enables, IEA; ISO
- Mapre2 (microtubule-associated protein, RP/EB family, member 2): enables, IBA; IEA; ISO
- Mapre3 (microtubule-associated protein, RP/EB family, member 3): enables, IBA; IEA; ISO
- Mapre1 (microtubule-associated protein, RP/EB family, member 1): enables, IDA PMID:11290329; IBA; IEA; ISO
- Clip2 (CAP-GLY domain containing linker protein 2): enables, IDA PMID:11290329; IBA; IEA; ISO
- Mlph (melanophilin): enables, ISO
- Numa1 (nuclear mitotic apparatus protein 1): enables, IEA; ISO
- Clasp1 (cytoplasmic linker associated protein 1): enables, ISO
- Clip1 (CAP-GLY domain containing linker protein 1): enables, IDA PMID:11290329; IBA; IEA; ISO
- AABR07031491.2: enables, IEA
- Dst (dystonin): enables, ISO

Genes annotated directly: enables, ISS; ISO (4):
Apc, Clasp2, Kif2c, Stim1

GO term: microtubule plus-end binding
Binding to the plus end of a microtubule.
Identifier: GO:0051010
Parent terms: is a microtubule binding
